Organism: Homo sapiens
Source: Enrichr library DisGeNET
Set type: genes associated with a disease
Resource: https://www.disgenet.org

Genes (14):
AMH, AOPEP, BMP15, BRD2, DENND1A, DRD2, DRD3, FSHR, INSR, KISS1R, LHCGR, NR5A2, PAPSS2, THADA

Gene set: Anovulation
